PMC8046804-41467 2021 22478 MOESM11 ESM.xlsx-Amp AA-TCGA-Unnamed 22 TEAD1
Homo sapiens, Enrichr library Rummagene transcription factors

Study: PMC8046804
Set type: gene sets mined from supplementary tables of open-access papers
Resource: https://rummagene.com/

Genes (101):
ANKRD28 ARL8B ARPC4 ATG7 ATP2B2 BHLHE40 BRK1 BRPF1 BTD CAMK1 CAND2 CAPN7 CAV3 CCDC174 CHCHD4 CHL1 CIDEC CNTN4 CNTN6 COLQ CPNE9 CRBN CRELD1 DAZ1 DAZ2
DAZ3 DAZ4 DAZL DPH3 DPH3P1 EAF1 EDEM1 EMC3 FANCD2 FANCD2OS FBLN2 FGD5 GALNT15 GHRL GRIP2 GRM7 HACL1 HDAC11 HRH1 IL17RC IL17RE IL5RA IQSEC1 IRAK2 ITPR1
JAGN1 KCNH8 LHFPL4 LMCD1 LRRN1 LSM3 METTL6 MKRN2 MRPS25 MTMR14 NR2C2 NUP210 OGG1 OXNAD1 OXTR PLCL2 PPARG PRRT3 RAD18 RAF1 RBSN RFTN1 RPL32 RPUSD3 SATB1
SEC13 SETD5 SETMAR SH3BP5 SLC6A1 SLC6A11 SLC6A6 SRGAP3 SSUH2 SUMF1 SYN2 TADA3 TAMM41 TATDN2 TBC1D5 THUMPD3 TIMP4 TMEM40 TMEM43 TRNT1 TSEN2 TTLL3 VGLL4 VHL WNT7A
XPC
